Organism: Sus scrofa
Source: Gene Ontology annotations
Aspect: molecular function
Evidence codes: IEA electronic annotation

Genes annotated directly: enables, IEA (4):
- PRMT3 (protein arginine methyltransferase 3)
- PRMT5 (protein arginine methyltransferase 5)
- PRMT6 (protein arginine methyltransferase 6)
- PRMT7 (protein arginine methyltransferase 7)

GO term: histone H4R3 methyltransferase activity
Catalysis of the reaction: S-adenosyl-L-methionine + (histone H4)-arginine (position 3) = S-adenosyl-L-homocysteine + (histone H4)-N-methyl-arginine (position 3). This reaction is the addition of a methyl group to the arginine residue at position 3 of histone H4, producing histone H4R3me.
Identifier: GO:0044020
Synonyms: histone H4KR3 methylation; histone H4R3 arginine methylase activity; histone methylase activity (H4-R3 specific); histone methyltransferase activity (H4-R3 specific); histone-arginine N-methyltransferase activity (H4-R3 specific)
Parent terms: is a protein-arginine N-methyltransferase activity; is a histone H4 methyltransferase activity
